PMC7192886 F1
Homo sapiens, Enrichr library PFOCR Pathways 2023

Study: PMC7192886
Set type: genes read from a pathway figure of a published paper
Resource: https://pfocr.wikipathways.org/

Genes (9):
CGAS, TLR4, ATM, IL6R, IRF1, EGFR, ATR, IFNG, HMGB1
